Structure: embryonic/larval antennal lobe glomerulus
Species: Drosophila melanogaster
Database: Alliance of Genome Resources curated wild-type expression
Description: Antennal lobe glomerulus of the larva. There are 21 glomeruli, each innervated by a single type of olfactory receptor neuron (Masuda-Nakagawa et al., 2009).
Identifier: FBbt:00007153
Synonyms: larval antennal lobe glomerulus
Parent terms: is a antennal lobe glomerulus; part of embryonic/larval antennal lobe; part of olfactory system
Child terms with annotated genes: larval antennal lobe glomerulus 22c (1); larval antennal lobe glomerulus 24a (1); larval antennal lobe glomerulus 42a (1); larval antennal lobe glomerulus 42b (1); larval antennal lobe glomerulus 45b (1); larval antennal lobe glomerulus 33a (1); larval antennal lobe glomerulus 33b/47a (2); larval antennal lobe glomerulus 67b (1); larval antennal lobe glomerulus 59a (1); larval antennal lobe glomerulus 83a (1); larval antennal lobe glomerulus 35a (1); larval antennal lobe glomerulus 63a (1); larval antennal lobe glomerulus 30a (1); larval antennal lobe glomerulus 49a (1); larval antennal lobe glomerulus 82a (1); larval antennal lobe glomerulus 45a (1); larval antennal lobe glomerulus 13a (1); larval antennal lobe glomerulus 1a (1); larval antennal lobe glomerulus 74a (1); larval antennal lobe glomerulus 85c (1)

Genes expressed here (5):
- DIP-epsilon (Dpr-interacting protein epsilon): (larval stage, in situ reporter) PMID:20659588
- Fkbp14 (FK506-binding protein 14): (larval stage, in situ reporter) PMID:20659588
- Moe (Moesin): (larval stage, in situ reporter) PMID:20659588
- Myo31DF (Myosin 31DF): (larval stage, in situ reporter) PMID:20659588
- sfl (sulfateless): (larval stage, in situ reporter) PMID:20659588

Further genes annotated to more specific terms (21):
- Or13a (Odorant receptor 13a)
- Or1a (Odorant receptor 1a)
- Or22c (Odorant receptor 22c)
- Or24a (Odorant receptor 24a)
- Or30a (Odorant receptor 30a)
- Or33a (Odorant receptor 33a)
- Or33b (Odorant receptor 33b)
- Or35a (Odorant receptor 35a)
- Or42a (Odorant receptor 42a)
- Or42b (Odorant receptor 42b)
- Or45a (Odorant receptor 45a)
- Or45b (Odorant receptor 45b)
- Or47a (Odorant receptor 47a)
- Or49a (Odorant receptor 49a)
- Or59a (Odorant receptor 59a)
- Or63a (Odorant receptor 63a)
- Or67b (Odorant receptor 67b)
- Or74a (Odorant receptor 74a)
- Or82a (Odorant receptor 82a)
- Or83a (Odorant receptor 83a)
- Or85c (Odorant receptor 85c)
